Organism: Homo sapiens
Source: DISEASES (Jensen lab), knowledge channel; confidence from 1 to 5

Genes annotated directly (1):
- CAT (catalase): confidence 5, MedlinePlus

Term: ICD10:E803
